pthlh
Homo sapiens, Harmonizome dataset GeneRIF Biological Term Annotations

parathyroid hormone-like hormone. The protein encoded by this gene is a member of the parathyroid hormone family. This hormone, via its receptor, PTHR1, regulates endochondral bone development and epithelial-mesenchymal interactions during the formation of the mammary glands and teeth. It is responsible for most cases of humoral hypercalcemia of malignancy, and mutations in this gene are associated with brachydactyly type E2 (BDE2). Alternatively spliced transcript variants have been found for this gene. There is also evidence for alternative translation initiation from non-AUG (CUG and GUG) start sites, downstream of the initiator AUG codon, resulting in nuclear forms of this hormone. [provided by RefSeq, Nov 2013] (NCBI Entrez Gene Database, 5744)

Set type: biological term
Association: gene-biological term associations from literature-supported statements describing functions of genes
Measurement: association by literature curation

Genes (4):
- PTH2R (parathyroid hormone 2 receptor)
- PTHLH (parathyroid hormone like hormone)
- PTH1R (parathyroid hormone 1 receptor)
- DLC1 (DLC1 Rho GTPase activating protein)
